Organism: Rattus norvegicus
Source: Rat Genome Database disease ontology annotations
Evidence codes: IDA direct assay; IEP expression pattern; IMP mutant phenotype; ISO sequence orthology

Genes annotated directly (89):
- Stxbp1 (syntaxin binding protein 1): ISO from ClinVar PMID:25473036
- Cd40 (CD40 molecule): ISO PMID:19086656
- Il2 (interleukin 2): IEP PMID:12592663
- Nod1 (nucleotide-binding oligomerization domain containing 1): ISO PMID:23858718
- Ldlr (low density lipoprotein receptor): ISO from ClinVar PMID:20145306
- Nod2 (nucleotide-binding oligomerization domain containing 2): ISO PMID:23858718
- Gria2 (glutamate ionotropic receptor AMPA type subunit 2): ISO from CTD PMID:34624383
- Cat (catalase): ISO from CTD PMID:29028686
- Scgb1a1 (secretoglobin family 1A member 1): ISO PMID:17882576
- Ptgs2 (prostaglandin-endoperoxide synthase 2): ISO from CTD PMID:16979129
- F2 (coagulation factor II, thrombin): ISO PMID:21711961
- Trpa1 (transient receptor potential cation channel, subfamily A, member 1): treatment, ISO PMID:33774861
- Ifng (interferon gamma): ISO from CTD PMID:29871060 | treatment, IDA PMID:18510219; ISO PMID:12787306
- Gata2 (GATA binding protein 2): ISO from ClinVar PMID:25741868
- Dnah5 (dynein, axonemal, heavy chain 5): ISO PMID:32082391
- Tacr1 (tachykinin receptor 1): IEP PMID:12768696
- Tnfrsf13b (TNF receptor superfamily member 13B): ISO from ClinVar PMID:16007086
- Rnase3 (ribonuclease A family member 3): treatment, IEP PMID:34799307
- Cxcr2 (C-X-C motif chemokine receptor 2): ISO PMID:12532104
- Nlrc4 (NLR family, CARD domain containing 4): ISO from ClinVar PMID:28492532
- Nos2 (nitric oxide synthase 2): ISO PMID:12778764; ISO PMID:14587983 | treatment, ISO PMID:26489077
- Cldn7 (claudin 7): ISO from CTD PMID:33441633
- Fcgr3a (Fc gamma receptor 3A): susceptibility, ISO PMID:18199088
- Scgb3a2 (secretoglobin, family 3A, member 2): susceptibility, ISO PMID:21410962
- Pstpip1 (proline-serine-threonine phosphatase-interacting protein 1): ISO from ClinVar PMID:25741868
- Cd40lg (CD40 ligand): ISO PMID:19086656
- Flg (filaggrin): susceptibility, ISO PMID:21219289
- Tgfb1 (transforming growth factor, beta 1): treatment, IEP PMID:31368266
- Hrh1 (histamine receptor H 1): ISO from CTD PMID:23333628
- Irak4 (interleukin-1 receptor-associated kinase 4): sexual dimorphism, ISO PMID:21738793 | susceptibility, ISO PMID:21738793
- Abca4 (ATP binding cassette subfamily A member 4): ISO from ClinVar PMID:11017087
- Hmox1 (heme oxygenase 1): ISO from CTD PMID:36127783
- Ocln (occludin): ISO from CTD PMID:33441633
- Il1b (interleukin 1 beta): ISO PMID:7750009
- Ltc4s (leukotriene C4 synthase): ISO PMID:16730545
- Dyrk1a (dual specificity tyrosine phosphorylation regulated kinase 1A): ISO from ClinVar PMID:25533962
- Bcl2 (BCL2, apoptosis regulator): IEP PMID:15362690
- Tlr7 (toll-like receptor 7): sexual dimorphism, ISO PMID:22857391
- Tlr2 (toll-like receptor 2): ISO PMID:18219831; ISO PMID:18381801; ISO PMID:22555057 | severity, ISO PMID:22402138
- Gria1 (glutamate ionotropic receptor AMPA type subunit 1): ISO from CTD PMID:34624383
- Tslp (thymic stromal lymphopoietin): ISO PMID:19968632 | treatment, ISO PMID:27012942
- Tlr8 (toll-like receptor 8): sexual dimorphism, ISO PMID:22857391
- Wdr36 (WD repeat domain 36): susceptibility, ISO PMID:32082391
- Col2a1 (collagen type II alpha 1 chain): ISO from ClinVar PMID:25741868
- Ercc1 (ERCC excision repair 1, endonuclease non-catalytic subunit): susceptibility, ISO PMID:35693108
- Cldn3 (claudin 3): ISO from CTD PMID:33441633
- Abcb1a (ATP binding cassette subfamily B member 1A): severity, ISO PMID:24040855
- Dnah11 (dynein, axonemal, heavy chain 11): ISO from ClinVar PMID:25741868
- Setbp1 (SET binding protein 1): ISO from ClinVar PMID:21037274
- Emsy (EMSY transcriptional repressor, BRCA2 interacting): severity, ISO PMID:30170133 | susceptibility, ISO PMID:30170133
- Cxcr1 (C-X-C motif chemokine receptor 1): ISO PMID:12532104 | treatment, ISO PMID:14688334
- Crlf2 (cytokine receptor-like factor 2): severity, ISO PMID:29413340
- Il5 (interleukin 5): treatment, IEP PMID:23934070; IEP PMID:24620662
- Il13 (interleukin 13): ISO from CTD | susceptibility, ISO from OMIM; ISO PMID:17091279; ISO PMID:22852128; 1 more
- Clec16a (C-type lectin domain containing 16A): ISO PMID:32082391
- Il25 (interleukin 25): ISO PMID:19968632
- Npsr1 (neuropeptide S receptor 1): ISO PMID:23663310
- Il4 (interleukin 4): ISO from CTD PMID:36127783 | severity, ISO PMID:30170133 | susceptibility, ISO PMID:30170133 | treatment, IEP PMID:24620662; ISO PMID:14653048; ISO PMID:8908280; 1 more
- Il13ra2 (interleukin 13 receptor subunit alpha 2): ISO PMID:21462799
- Muc1<em1Cgen>: severity, IMP PMID:31425778
- Scn2a (sodium voltage-gated channel alpha subunit 2): ISO from ClinVar PMID:22495306
- Prkg1 (protein kinase cGMP-dependent 1): IEP PMID:24012634
- Adnp (activity-dependent neuroprotector homeobox): ISO from ClinVar PMID:28492532
- Il17f (interleukin 17F): ISO PMID:19968632
- Asxl2 (ASXL transcriptional regulator 2): ISO from ClinVar PMID:27693232
- Ighe (immunoglobulin heavy constant epsilon): ISO PMID:25171866
- Ppp2r5d (protein phosphatase 2, regulatory subunit B', delta): ISO from ClinVar PMID:25741868
- Ccl26 (C-C motif chemokine ligand 26): ISO PMID:23883806
- Muc1 (mucin 1, cell surface associated): IEP PMID:31425778; ISO PMID:31425778 | severity, IMP PMID:31425778
- Ctla4 (cytotoxic T-lymphocyte-associated protein 4): ISO PMID:23663310 | treatment, ISO PMID:10436391
- RT1-M3-1 (RT1 class Ib, locus M3, gene 1): ISO PMID:20487636
- Serpine1 (serpin family E member 1): ISO PMID:21339035
- Lpp (LIM domain containing preferred translocation partner in lipoma): ISO PMID:32082391
- Il18 (interleukin 18): severity, ISO PMID:22840759
- Gjb2 (gap junction protein, beta 2): ISO from ClinVar PMID:10204859
- Il10 (interleukin 10): ISO PMID:23883806; ISO from CTD PMID:36127783 | treatment, ISO PMID:23253209
- Muc5ac (mucin 5AC, oligomeric mucus/gel-forming): IEP PMID:22972875
- Rora (RAR-related orphan receptor A): ameliorates, ISO PMID:35636076
- Il12rb1 (interleukin 12 receptor subunit beta 1): ISO PMID:24997981
- Pon1 (paraoxonase 1): severity, ISO PMID:23406590
- Ccl11 (C-C motif chemokine ligand 11): treatment, IDA PMID:23089405
- Tlr4 (toll-like receptor 4): ISO PMID:22555057; ISO PMID:22577387 | severity, ISO PMID:22402138 | susceptibility, ISO PMID:23639307 | treatment, ISO PMID:17069098
- Tlr9 (toll-like receptor 9): ISO PMID:22577387
- Itgb2 (integrin subunit beta 2): treatment, IEP PMID:12046991
- Xpc (XPC complex subunit, DNA damage recognition and repair factor): severity, ISO PMID:35693108
- Mrc1 (mannose receptor, C type 1): ISO from CTD PMID:36127783
- Adamts18 (ADAM metallopeptidase with thrombospondin type 1 motif, 18): ISO from ClinVar PMID:25741868
- Chit1 (chitinase 1): ISO PMID:20422678
- Il17a (interleukin 17A): ISO PMID:19968632; ISO PMID:21535180 | susceptibility, ISO PMID:22507625

Genes annotated directly: ISO from ClinVar (4):
- Asxl3 (ASXL transcriptional regulator 3)
- Ctcf (CCCTC-binding factor)
- Grin2b (glutamate ionotropic receptor NMDA type subunit 2B)
- Papss1 (3'-phosphoadenosine 5'-phosphosulfate synthase 1)

Shown not to apply (4):
- Il18 : no association, ISO PMID:22840759
- Il13 : no association, ISO PMID:12928861
- Ace (angiotensin I converting enzyme): no association, ISO PMID:15112973
- Tlr4 : no association, ISO PMID:19763595

Further genes annotated to more specific terms (39):
- Icam1 (intercellular adhesion molecule 1)
- Gsto1 (glutathione S-transferase omega 1)
- Cma1 (chymase 1)
- Pparg (peroxisome proliferator-activated receptor gamma)
- Adipoq (adiponectin, C1Q and collagen domain containing)
- Ptgs1 (prostaglandin-endoperoxide synthase 1)
- Alox5 (arachidonate 5-lipoxygenase)
- Ccr5 (C-C motif chemokine receptor 5)
- Bdnf (brain-derived neurotrophic factor)
- Ccl5 (C-C motif chemokine ligand 5)
- Ifngr1 (interferon gamma receptor 1)
- Andpro (androgen regulated protein)
- Egr1 (early growth response 1)
- Tlr3 (toll-like receptor 3)
- Gstp1 (glutathione S-transferase pi 1)
- Cyp2c6 (cytochrome P450, family 2, subfamily C, polypeptide 6)
- Glcci1 (glucocorticoid induced 1)
- F2rl1 (F2R like trypsin receptor 1)
- Mmp9 (matrix metallopeptidase 9)
- Ccl2 (C-C motif chemokine ligand 2)
- Apoa4 (apolipoprotein A4)
- RT1-Bb (RT1 class II, locus Bb)
- Il3 (interleukin 3)
- Vegfa (vascular endothelial growth factor A)
- Tns1 (tensin 1)
- Cd86 (CD86 molecule)
- Alb (albumin)
- Tnc (tenascin C)
- Il1r1 (interleukin 1 receptor type 1)
- Nos3 (nitric oxide synthase 3)
- Mmp2 (matrix metallopeptidase 2)
- Ccr2 (C-C motif chemokine receptor 2)
- Nr3c1 (nuclear receptor subfamily 3, group C, member 1)
- Chia (chitinase, acidic)
- Alox5ap (arachidonate 5-lipoxygenase activating protein)
- Il1a (interleukin 1 alpha)
- Tbxa2r (thromboxane A2 receptor)
- Fga (fibrinogen alpha chain)
- Kdr (kinase insert domain receptor)

Disease: allergic rhinitis
A rhinitis that is an allergic inflammation and irritation of the nasal airways involving sneezing, runny nose, nasal congestion, itching and tearing of the eyes caused by exposure to an allergen such as pollen, dust, mold, animal dander and droppings of cockroaches or house dust mites.
Identifier: DOID:4481
Synonyms: allergic rhinitides; ALRH; atopic rhinitis; non-seasonal allergic rhinitis; perenial allergic rhinitis; pollenosis
Parent terms: is a respiratory allergy; is a rhinitis
Child terms with annotated genes: Allergic Rhinoconjunctivitis (4); Perennial Allergic Rhinitis (31); Seasonal Allergic Rhinitis (25)
